Set: bok
Species: Homo sapiens
Database: Harmonizome dataset GeneRIF Biological Term Annotations
Description: BCL2-related ovarian killer. The protein encoded by this gene belongs to the BCL2 family, members of which form homo- or heterodimers, and act as anti- or proapoptotic regulators that are involved in a wide variety of cellular processes. Studies in rat show that this protein has restricted expression in reproductive tissues, interacts strongly with some antiapoptotic BCL2 proteins, not at all with proapoptotic BCL2 proteins, and induces apoptosis in transfected cells. Thus, this protein represents a proapoptotic member of the BCL2 family. [provided by RefSeq, Sep 2011] (NCBI Entrez Gene Database, 666)
Set type: biological term
Association: gene-biological term associations from literature-supported statements describing functions of genes
Measurement: association by literature curation

Genes (6):
BCL2L1 BOK EPAS1 HIF1A PMAIP1 TP53
